# HLX (H2.0 like homeobox)

Organism: Homo sapiens
Source: ChEA3 tissue library, upper GI
Content: genes co-expressed with the factor in samples of this tissue

Co-expressed genes (300):
GJA4, CDH5, CLDN5, CA4, KRT17P7, KRT17P4, LEFTY2, RP11-934B9.3, KRT17P5, RPS20P21, BTNL9, ECSCR, RP11-667M19.9, ESAM, GPAA1P1, RP11-693N9.2, NPM1P50, EEF1A1P1, RP11-631M21.7, DERL2, ABI3, ICAM2, PIK3R6, APLN, PRND,
GP6, RPS3AP29, CD93, RAMP2, WSCD1, PAPOLG, CLEC4GP1, TNFSF10, CROCCP4, PDCL3P5, RPL21P32, PPIG, MFNG, PCDH12, FBXO10, NOTCH4, LYPD8, VSIR, SLC22A20P, PRR29, ADCY4, CHRNA1, GPIHBP1, TDRD9, GNG11,
LIMS3, IGFBP1, GALNT17, EGFL7, TMEM44, PTPN7, PGF, PREX1, TMEM208, C5orf15, HOXD8, LILRB5, DIPK2B, SLC25A29, CD34, MEF2C, FLT4, NTAQ1, PPIE, NOTCH2P1, AC108938.5, SPAAR, KB-1396H2.2, NOSTRIN, SRGAP2,
RP11-411B10.4, HMGB3P20, CHEK2, DIPK1B, CABP1, EDN1, ACTN3, LY6H, KDR, ERG, ADGRF5, TIE1, SMIM12, IGFBP3, TNFRSF4, GMFG, DLL4, ATP6V0E1, RP11-309L24.4, CEP68, DOK3, RPL22P11, SEPTIN2, PEX11G, ENG,
LDLRAD2, WWTR1, CEP295, VIM, CCL14, PRR13P5, CLEC3B, VMA12, RP11-147K6.1, TBC1D22A, RP4-539M6.19, AC009091.1, ARHGAP29, TSPAN2, LOXHD1, CLEC14A, STAC3, SEMA3G, GJA5, GRPEL2, ECE1, AMZ1, NINJ2, RP11-24H1.1, ZFYVE16,
CDK8, FAM120C, TPT1P1, FOXI2, ROBO4, GRHPR, TCIM, AF228730.13, DCDC2B, GRM2, GIMAP4, C3orf49, IGFBP7, MPEG1, RPL12P31, KCNK13, FAM89A, TUBG1P, NPM1P46, EBI3, CXCR4, RP3-341D10.1, RPL23AP18, MS4A6E, AOAH,
RPS6P25, TIPE2, ETFBKMT, SLC6A17, RPS7P12, RERE, ITGA11, RPL30P7, GIMAP5, TCP1P1, RP11-501M7.1, PNPLA8, APOD, PHACTR1, SOX5P1, IGHV1OR15-1, RP11-294C11.4, MTCO1P28, RP11-416H1.1, MYH1, AC068657.2, RP11-1070B7.3, MYL6P1, RAC1P1, EMCN,
FRMPD2, RP1-97D16.1, RP11-206L10.8, RP11-1223D19.1, FABP4, RP11-136C24.3, ARGFXP1, GAPDHP2, THSD7B, MRPS30, TRPC5, RP11-507K12.1, STX2, FASLG, POLR2J, GUCY2C, DCANP1, NKX2-1, TPT1P10, RP11-215A19.2, TMEM88, CTD-2396E7.7, ADAP2, LCN15, FRS3,
BACC1, INKA2, PDZK1, IL3RA, MT1L, GPBAR1, MIF4GD, AVPR2, PALMD, IFITM2, RPL21P67, SRMS, BP-2189O9.2, TRDC, AF228730.8, APLNR, CTD-2574D22.6, RP11-113K21.1, PAIP2, CTSO, RP11-345P4.6, RP5-859I17.2, RP11-305M3.2, S100Z, FRG1EP,
TTLL13, TLR4, PDE4B, SEC16B, DPEP3, ZFP91-CNTF, ABHD15, CCDC144NL, RP11-834C11.7, IL32, CTC-451A6.5, ZBTB45, PKD1L2, MTND4P31, AF011889.5, TNFRSF1B, MTND6P18, ZNF787, ARHGEF33, CLEC1A, SLC27A1, ADAM18, MNDA, TTYH2, GABRA3,
PZP2P, GET1P1, RP11-744K17.3, GS1-304P7.1, ARCN1, FIGNL1, ZNF813, IFNG, ENPP7P8, TFG, TRIM64EP, RNFT1P2, GRM1, ZNF519, RP4-742C19.12, RPL31P56, C20orf204, RP5-1107A17.2, NDUFA8P1, MGST2, RP11-382A20.1, MYCT1, DNASE1, GBGT1, ADSS1,
MGAM, CRYGD, TIGIT, ADAMTS13, CFAP70, TIMP1, RP11-346C16.1, ADIPOQ, CCDC88C, SNAP23, FTLP2, EGFL8, RP11-157L3.11, CTB-60B18.23, IGKV2-23, TRGV10, AC156455.2, NUTM1, SFXN3, WWP1, EXOC3L1, SRP72P2, RP11-452N17.1, CCS, COX7BP2
